GO term: trachea development
Species: Mus musculus
Database: Gene Ontology annotations
Description: The process whose specific outcome is the progression of a trachea over time, from its formation to the mature structure. The trachea is the portion of the airway that attaches to the bronchi as it branches.
Identifier: GO:0060438
Parent terms: is a animal organ development; part of respiratory system development
Child terms with annotated genes: trachea morphogenesis (12); trachea cartilage development (8); trachea submucosa development (3)
Aspect: biological process
Evidence codes: IEA electronic annotation; IMP mutant phenotype; ISO sequence orthology

Genes annotated directly (5):
- Ano1 (anoctamin 1, calcium activated chloride channel): involved in, IMP PMID:18585372
- Bmp4 (bone morphogenetic protein 4): acts upstream of or within, ISO (results in development of trachea) PMID:8674409
- Foxf1 (forkhead box F1): acts upstream of or within, IMP (results in development of trachea) PMID:11493558 | involved in, IEA; ISO
- Hydin (HYDIN, axonemal central pair apparatus protein): acts upstream of or within, IMP (results in development of trachea epithelium) PMID:18250199
- Shh (sonic hedgehog signaling molecule): acts upstream of or within, IMP PMID:9731532

Further genes annotated to more specific terms (17):
Ctnnb1, Eda, Edaradd, Hoxa5, Lef1, Lrp6, Map2k1, Map2k2, Mapk1, Mapk3, Rara, Rarg, Rspo2, Sox9, Srf, Tgfbr2, Wnt7b
